Organism: Homo sapiens
Source: miEAA, miRTarBase mature

microRNAs (11):
hsa-miR-193b-3p, hsa-miR-218-5p, hsa-miR-3136-5p, hsa-miR-3147, hsa-miR-339-5p, hsa-miR-4425, hsa-miR-4439, hsa-miR-4635, hsa-miR-5585-3p, hsa-miR-605-5p, hsa-miR-943

microRNA set: SULF2
